Organism: Homo sapiens
Source: Enrichr library DisGeNET
Set type: genes associated with a disease
Resource: https://www.disgenet.org

Genes (130):
- CD34 (CD34 molecule)
- USP18 (ubiquitin specific peptidase 18)
- A2ML1 (alpha-2-macroglobulin like 1)
- IRF1 (interferon regulatory factor 1)
- TM6SF2 (transmembrane 6 superfamily member 2)
- STAT1 (signal transducer and activator of transcription 1)
- MIR224 (microRNA 224)
- IL17C (interleukin 17C)
- FH (fumarate hydratase)
- HBB (hemoglobin subunit beta)
- HLA-DRB1 (major histocompatibility complex, class II, DR beta 1)
- EEF1A2 (eukaryotic translation elongation factor 1 alpha 2)
- IL6 (interleukin 6)
- HLA-DQA2 (major histocompatibility complex, class II, DQ alpha 2)
- MUC1 (mucin 1, cell surface associated)
- PTPA (protein phosphatase 2 phosphatase activator)
- PECAM1 (platelet and endothelial cell adhesion molecule 1)
- GPT (glutamic--pyruvic transaminase)
- EIF2AK3 (eukaryotic translation initiation factor 2 alpha kinase 3)
- SLC17A5 (solute carrier family 17 member 5)
- APOE (apolipoprotein E)
- LEP (leptin)
- TNF (tumor necrosis factor)
- IGF1R (insulin like growth factor 1 receptor)
- MIR122 (microRNA 122)
- IL15 (interleukin 15)
- IER3 (immediate early response 3)
- ARG1 (arginase 1)
- ATM (ATM serine/threonine kinase)
- HAMP (hepcidin antimicrobial peptide)
- ETFA (electron transfer flavoprotein subunit alpha)
- TLR2 (toll like receptor 2)
- HLA-DQA1 (major histocompatibility complex, class II, DQ alpha 1)
- SLC33A1 (solute carrier family 33 member 1)
- TLR4 (toll like receptor 4)
- AGTR1 (angiotensin II receptor type 1)
- SOCS1 (suppressor of cytokine signaling 1)
- CXCL11 (C-X-C motif chemokine ligand 11)
- NR1D2 (nuclear receptor subfamily 1 group D member 2)
- SLC4A1 (solute carrier family 4 member 1 (Diego blood group))
- FPR1 (formyl peptide receptor 1)
- SIKE1 (suppressor of IKBKE 1)
- TBK1 (TANK binding kinase 1)
- LAG3 (lymphocyte activating 3)
- IFNA2 (interferon alpha 2)
- MIR130A (microRNA 130a)
- KIR3DL1 (killer cell immunoglobulin like receptor, three Ig domains and long cytoplasmic tail 1)
- IFNL4 (interferon lambda 4 (gene/pseudogene))
- RTEL1 (regulator of telomere elongation helicase 1)
- CHI3L1 (chitinase 3 like 1)
- IFNA1 (interferon alpha 1)
- HYCC1 (hyccin PI4KA lipid kinase complex subunit 1)
- SPEN (spen family transcriptional repressor)
- IRF2 (interferon regulatory factor 2)
- CD24 (CD24 molecule)
- PGR-AS1 (PGR antisense RNA 1)
- IL4 (interleukin 4)
- VCAM1 (vascular cell adhesion molecule 1)
- CTLA4 (cytotoxic T-lymphocyte associated protein 4)
- MIR19A (microRNA 19a)
- MIR296 (microRNA 296)
- IL7 (interleukin 7)
- HAVCR2 (hepatitis A virus cellular receptor 2)
- BCL6 (BCL6 transcription repressor)
- IFNB1 (interferon beta 1)
- CCL4 (C-C motif chemokine ligand 4)
- ITPA (inosine triphosphatase)
- GALNT8 (polypeptide N-acetylgalactosaminyltransferase 8)
- MIR195 (microRNA 195)
- DPP4 (dipeptidyl peptidase 4)
- MIR1307 (microRNA 1307)
- RIGI (RNA sensor RIG-I)
- GEM (GTP binding protein overexpressed in skeletal muscle)
- ABCB6 (ATP binding cassette subfamily B member 6 (LAN blood group))
- BCL2A1 (BCL2 related protein A1)
- CNR1 (cannabinoid receptor 1)
- IGF1 (insulin like growth factor 1)
- IL21R (interleukin 21 receptor)
- TNFRSF1A (TNF receptor superfamily member 1A)
- VDR (vitamin D receptor)
- PNPLA3 (patatin like domain 3, 1-acylglycerol-3-phosphate O-acyltransferase)
- IL10 (interleukin 10)
- POLG2 (DNA polymerase gamma 2, accessory subunit)
- SLC2A1 (solute carrier family 2 member 1)
- TGFB1 (transforming growth factor beta 1)
- MIR192 (microRNA 192)
- RALGAPB (Ral GTPase activating protein non-catalytic subunit beta)
- HFE (homeostatic iron regulator)
- IL21 (interleukin 21)
- IMPDH2 (inosine monophosphate dehydrogenase 2)
- MIR146A (microRNA 146a)
- CD247 (CD247 molecule)
- IL5 (interleukin 5)
- IFNLR1 (interferon lambda receptor 1)
- AICDA (activation induced cytidine deaminase)
- IFNG (interferon gamma)
- CXCL10 (C-X-C motif chemokine ligand 10)
- STOM (stomatin)
- SLC4A11 (solute carrier family 4 member 11)
- ETV6 (ETS variant transcription factor 6)
- PLAAT4 (phospholipase A and acyltransferase 4)
- LALBA (lactalbumin alpha)
- CCL22 (C-C motif chemokine ligand 22)
- PLIN2 (perilipin 2)
- AFP (alpha fetoprotein)
- PAEP (progestagen associated endometrial protein)
- FBP1 (fructose-bisphosphatase 1)
- TP53 (tumor protein p53)
- IL22 (interleukin 22)
- IL15RA (interleukin 15 receptor subunit alpha)
- CYP2E1 (cytochrome P450 family 2 subfamily E member 1)
- MIR34A (microRNA 34a)
- IFNL3 (interferon lambda 3)
- IFNA13 (interferon alpha 13)
- PRF1 (perforin 1)
- SOCS3 (suppressor of cytokine signaling 3)
- FOXM1 (forkhead box M1)
- KDR (kinase insert domain receptor)
- RBP4 (retinol binding protein 4)
- MIR199A2 (microRNA 199a-2)
- DDX5 (DEAD-box helicase 5)
- TNFSF4 (TNF superfamily member 4)
- CPT1A (carnitine palmitoyltransferase 1A)
- MTHFR (methylenetetrahydrofolate reductase)
- PPP2CA (protein phosphatase 2 catalytic subunit alpha)
- WDHD1 (WD repeat and HMG-box DNA binding protein 1)
- RIT2 (Ras like without CAAX 2)
- MIR199A1 (microRNA 199a-1)
- TLR3 (toll like receptor 3)
- TBX21 (T-box transcription factor 21)

Gene set: Pseudohyperkalemia Cardiff
